Gene set: core promoter proximal region sequence-specific DNA binding (GO:0000987)
Species: Saccharomyces cerevisiae
Database: YeastEnrichr library GO Molecular Function 2018
Set type: genes annotated to a Gene Ontology molecular function

Genes (99):
- ABF1 (DNA-binding protein ABF1)
- ACE2 (DNA-binding transcription factor ACE2)
- ADR1 (DNA-binding transcription factor ADR1)
- AFT1 (DNA-binding transcription factor AFT1)
- AFT2 (Aft2p)
- ARG80 (Arg80p)
- ARG81 (Arg81p)
- ARR1 (Arr1p)
- ASH1 (DNA-binding transcription repressor ASH1)
- ASP1 (asparaginase ASP1)
- ASP3-1 (asparaginase ASP3-1)
- ASP3-2 (asparaginase ASP3-2)
- ASP3-3 (asparaginase ASP3-3)
- ASP3-4 (asparaginase ASP3-4)
- AZF1 (Azf1p)
- BAS1 (Bas1p)
- CAT8 (DNA-binding transcription factor CAT8)
- CBF1 (Cbf1p)
- CRZ1 (DNA-binding transcription factor CRZ1)
- CUP2 (Cup2p)
- CUP9 (Cup9p)
- DAL80 (Dal80p)
- ECM22 (Ecm22p)
- EUC1 (Euc1p)
- FHL1 (Fhl1p)
- FKH1 (forkhead family transcription factor FKH1)
- FZF1 (Fzf1p)
- GAL4 (galactose-responsive transcription factor GAL4)
- GAT1 (Gat1p)
- GCN4 (amino acid starvation-responsive transcription factor GCN4)
- GCR1 (transcription regulator GCR1)
- GIS1 (histone demethylase GIS1)
- GLN3 (nitrogen-responsive transcriptional regulator GLN3)
- GZF3 (Gzf3p)
- HAA1 (Haa1p)
- HAP1 (Hap1p)
- HAP2 (transcription activator HAP2)
- HAP3 (Hap3p)
- HAP5 (Hap5p)
- HMS2 (Hms2p)
- HOT1 (Hot1p)
- HSF1 (stress-responsive transcription factor HSF1)
- LAP3 (bleomycin hydrolase)
- LYS14 (Lys14p)
- MAC1 (Mac1p)
- MBP1 (transcription factor MBP1)
- MCM1 (transcription factor MCM1)
- MED8 (RNA polymerase II mediator complex subunit MED8)
- MET31 (Met31p)
- MET32 (Met32p)
- MGA1 (Mga1p)
- MIG1 (transcription factor MIG1)
- MIG2 (Mig2p)
- MIG3 (Mig3p)
- MOT3 (Mot3p)
- MSN1 (Msn1p)
- MSN2 (stress-responsive transcriptional activator MSN2)
- MSN4 (stress-responsive transcriptional activator MSN4)
- NRG1 (transcriptional regulator NRG1)
- NRG2 (Nrg2p)
- OAF1 (oleate-activated transcription factor OAF1)
- PDC2 (Pdc2p)
- PDR8 (Pdr8p)
- PHO2 (Pho2p)
- PIP2 (oleate-activated transcription factor PIP2)
- POG1 (Pog1p)
- PUT3 (Put3p)
- RAP1 (DNA-binding transcription factor RAP1)
- RDS1 (Rds1p)
- RDS2 (gluconeogenesis transcription factor RDS2)
- RFX1 (Rfx1p)
- RGT1 (Rgt1p)
- RME1 (Rme1p)
- ROX1 (Rox1p)
- RPN4 (stress-regulated transcription factor RPN4)
- RRN10 (Rrn10p)
- RSC3 (Rsc3p)
- SFL1 (Sfl1p)
- SIP4 (Sip4p)
- SKN7 (kinase-regulated stress-responsive transcription factor SKN7)
- SKO1 (Sko1p)
- SPT15 (TATA-binding protein)
- SRL3 (DNA-binding protein SRL3)
- STP1 (Stp1p)
- STP2 (Stp2p)
- SUM1 (Sum1p)
- SWI4 (SBF complex DNA-binding subunit SWI4)
- SWI6 (transcriptional regulator SWI6)
- TBF1 (Tbf1p)
- TEC1 (Tec1p)
- THI2 (Thi2p)
- UAF30 (Uaf30p)
- UGA3 (Uga3p)
- UME6 (DNA-binding transcriptional regulator UME6)
- UPC2 (Upc2p)
- XBP1 (Xbp1p)
- YAP7 (Yap7p)
- YLL054C (uncharacterized protein)
- YRR1 (Yrr1p)
